Disease: RETINAL NONATTACHMENT, NONSYNDROMIC CONGENITAL
Species: Homo sapiens
Database: DisGeNET, all sources
UMLS: C1857299
Class: Congenital Abnormality

Score 0.3 or more (2):
ATOH7, FZD4

Score below 0.1, mostly text-mined (11):
COL2A1, NDP, NEUROD1, SNORD15A, SNORA65, ATOH7, SNORD35B, SNORD14B, SNORD14C, SNORD14D, SNORD14E
